PSMB10 (Homo sapiens): relations recorded in curated interaction databases

PSMB10 interacts with ACAT1 (BioGRID) [PMID 35271311]; ACTB (BioGRID) [PMID 35271311]; ACTR2 (BioGRID) [PMID 35271311]; AIFM1 (BioGRID) [PMID 35271311]; ANXA7 (IntAct/BioGRID) [PMID 21900206]; APRT (BioGRID) [PMID 35271311]; ATP5F1A (BioGRID) [PMID 35271311]; AZGP1 (BioGRID) [PMID 35271311]; BCCIP (BioGRID) [PMID 35271311]; CAPZA1 (BioGRID) [PMID 35271311]; CBR4 (BioGRID) [PMID 35271311]; CCNDBP1 (IntAct/BioGRID) [PMID 21516116, 25416956, 31515488]; CD2AP (BioGRID) [PMID 35271311]; CFL2 (BioGRID) [PMID 35271311]; CHERP (BioGRID) [PMID 35271311]; COX7A2 (BioGRID) [PMID 35271311]; CPSF6 (BioGRID) [PMID 35271311]; CRX (IntAct/BioGRID) [PMID 25416956]; DDX46 (BioGRID) [PMID 35271311]; DMWD (IntAct) [PMID 32814053]; ECD (BioGRID) [PMID 35271311]; ECHS1 (BioGRID) [PMID 35271311]; FLII (BioGRID) [PMID 35271311]; GLUD1 (BioGRID) [PMID 35271311]; GRN (IntAct) [PMID 32814053].
PSMB10 interacts with H3-4 (IntAct/BioGRID) [PMID 30021884]; HIGD1A (BioGRID) [PMID 35271311]; HSDL2 (BioGRID) [PMID 35271311]; HSPD1 (BioGRID) [PMID 35271311]; HULC (BioGRID) [PMID 32572027]; ITPR3 (BioGRID) [PMID 35271311]; ITPRIP (BioGRID) [PMID 35271311]; LPGAT1 (BioGRID) [PMID 35271311]; LRRFIP2 (BioGRID) [PMID 35271311]; MDK (BioGRID) [PMID 35271311]; MED23 (BioGRID) [PMID 35271311]; MEOX2 (IntAct/BioGRID) [PMID 25416956]; MYH10 (BioGRID) [PMID 35271311]; MYH14 (BioGRID) [PMID 35271311]; MYH9 (IntAct/BioGRID) [PMID 26496610, 35271311]; NAA35 (BioGRID) [PMID 35271311]; NDUFAB1 (BioGRID) [PMID 35271311]; NDUFS3 (BioGRID) [PMID 35271311]; NOC3L (BioGRID) [PMID 35271311]; NUP85 (BioGRID) [PMID 35271311]; OBSL1 (BioGRID) [PMID 31343991]; PHF10 (BioGRID) [PMID 35271311]; POMP (BioGRID) [PMID 17948026]; PRKN (IntAct) [PMID 32814053]; PSMA1 (IntAct/BioGRID/HPRD) [PMID 14733938, 15887188, 17506986, 17948026, 33961781, 35831314].
PSMB10 interacts with PSMA2 (IntAct/BioGRID/HPRD) [PMID 15887188, 17948026, 19193609, 20937868, 33961781]; PSMA3 (BioGRID/HPRD) [PMID 15887188, 17948026, 35831314]; PSMA5 (BioGRID/HPRD) [PMID 15887188, 33961781]; PSMA6 (HPRD) [PMID 15887188]; PSMA7 (HPRD) [PMID 15887188]; PSMB1 (BioGRID/HPRD) [PMID 15887188, 22939629, 35831314]; PSMB2 (HPRD) [PMID 15887188]; PSMB3 (IntAct/BioGRID/HPRD) [PMID 14733938, 15887188, 17506986, 17948026, 22939629, 26344197 and 2 more]; PSMB4 (BioGRID/HPRD) [PMID 15887188, 17948026, 22939629, 26344197, 33961781, 35831314]; PSMB5 (BioGRID) [PMID 22939629, 26344197]; PSMB6 (BioGRID/HPRD) [PMID 11745344, 15887188, 22939629]; PSMB7 (IntAct/HPRD) [PMID 15887188, 20723761]; PSMB8 (BioGRID/HPRD) [PMID 15887188, 17948026, 35831314]; PSMB9 (BioGRID/HPRD) [PMID 10329130, 15887188, 26186194, 33961781]; PSMD4 (BioGRID) [PMID 26344197]; PSMD5 (BioGRID) [PMID 26344197]; PSMD6 (BioGRID) [PMID 22939629]; PSME1 (BioGRID) [PMID 11745344, 35271311]; PSME2 (BioGRID) [PMID 11745344]; PTN (IntAct/BioGRID/HPRD) [PMID 16169070]; RBM39 (BioGRID) [PMID 35271311]; RNF11 (IntAct) [PMID 32814053]; RPL27 (BioGRID) [PMID 35271311]; RPL7 (BioGRID) [PMID 35271311]; SFXN1 (BioGRID) [PMID 35271311].
PSMB10 interacts with SGCB (BioGRID) [PMID 35271311]; SLC25A3 (BioGRID) [PMID 35271311]; SLC25A5 (BioGRID) [PMID 35271311]; SLC25A6 (BioGRID) [PMID 35271311]; SPRED1 (IntAct) [PMID 32814053]; SRSF2 (BioGRID) [PMID 35271311]; STOML2 (BioGRID) [PMID 35271311]; TAF1 (BIND) [PMID 12808131]; TARDBP (BioGRID) [PMID 29715546]; TENT5C (BioGRID) [PMID 32963011]; TMED3 (BioGRID) [PMID 35271311]; TMOD1 (BioGRID) [PMID 35271311]; TOP3B (BioGRID) [PMID 35748872]; TPM1 (BioGRID) [PMID 35271311]; U2SURP (BioGRID) [PMID 35271311]; UBXN2B (BioGRID) [PMID 35271311]; UNC45A (BioGRID) [PMID 35831314]; UQCRB (BioGRID) [PMID 35271311]; UQCRC1 (BioGRID) [PMID 35271311]; UQCRC2 (BioGRID) [PMID 35271311]; ZDBF2 (BioGRID) [PMID 35271311]; ZFP64 (BioGRID) [PMID 35271311]; ZNF197 (HPRD) [PMID 15887188].